PD242309
Homo sapiens, Probes & Drugs

Targets (4):
- CSNK2A1 (casein kinase 2 alpha 1): biochemical pActivity 4.42
- CSNK2A2 (casein kinase 2 alpha 2): biochemical pActivity 4.42
- CSNK2B (casein kinase 2 beta): biochemical pActivity 4.42
- KDR (kinase insert domain receptor): biochemical pActivity 4.64
